HT-29
Homo sapiens, Harmonizome dataset COSMIC Cell Line Gene CNV Profiles

Set type: cell line
Association: gene-cell line associations by copy number variation of gene across cell lines
Measurement: copy number variation by microarray

High copy number (2):
LINC00536, TRPS1

Low copy number (3):
NCKAP5, RBFOX1, MACROD2-AS1
